Organism: Mus musculus
Source: Enrichr library MGI Mammalian Phenotype 2017
Set type: genes associated with a phenotype

Genes (13):
- Adam17 (a disintegrin and metallopeptidase domain 17)
- Bmper (BMP-binding endothelial regulator)
- Celsr1 (cadherin, EGF LAG seven-pass G-type receptor 1)
- Egfr (epidermal growth factor receptor)
- Fgf9 (fibroblast growth factor 9)
- Hoxa5 (homeobox A5)
- Itga8 (integrin alpha 8)
- Nkx2-1 (NK2 homeobox 1)
- Nubp1 (nucleotide binding protein 1)
- Stk11 (serine/threonine kinase 11)
- Tcf21 (transcription factor 21)
- Tmtc3 (transmembrane and tetratricopeptide repeat containing 3)
- Vangl2 (VANGL planar cell polarity 2)

Gene set: MP:0011024 abnormal branching involved in lung morphogenesis
